Organism: Homo sapiens
Source: miEAA, miRTarBase mature

microRNAs (1):
hsa-miR-10a-5p

microRNA set: CCDC151
